# Ehrlichiosis

Organism: Homo sapiens
Source: Enrichr library Rare Diseases GeneRIF Gene Lists
Set type: genes associated with a disease
Resource: https://www.ncbi.nlm.nih.gov/gene/about-generif

Genes (18):
ABL1, BSG, CD14, CYBA, CYBB, DNASE1L1, HNRNPK, IL1B, IL6, NPC1, SELL, SELPLG, SOD2, SPI1, SYK, TLR2, TLR4, TNF
